# phosphatidylinositol phosphate 5-phosphatase activity

Organism: Mus musculus
Source: Gene Ontology annotations
Aspect: molecular function
Evidence codes: IEA electronic annotation; IMP mutant phenotype; ISO sequence orthology; ISS sequence or structural similarity

Catalysis of the removal of the 5-phosphate group of a phosphatidylinositol phosphate.

Genes annotated directly (4):
- Inpp5f (inositol polyphosphate-5-phosphatase F): enables, IEA; ISO
- Inpp5j (inositol polyphosphate 5-phosphatase J): enables, IEA
- Inpp5k (inositol polyphosphate 5-phosphatase K): enables, ISS; IEA; ISO
- Synj1 (synaptojanin 1): enables, IMP PMID:18093523; ISO

Further genes annotated to more specific terms (10):
Ocrl, Synj2, Inpp5d, Ptprq, Inpp5e, Inpp5b, Fig4, Inppl1, Ptpmt1, Plcd1

Identifier: GO:0034595
Synonyms: phosphoinositide 5-phosphatase activity; polyphosphoinositol lipid 5-phosphatase activity
Parent terms: is a phosphatidylinositol phosphate phosphatase activity
Child terms with annotated genes: phosphatidylinositol-4,5-bisphosphate 5-phosphatase activity (11); phosphatidylinositol-3,4,5-trisphosphate 5-phosphatase activity (10); phosphatidylinositol-3,5-bisphosphate 5-phosphatase activity (3); phosphatidylinositol-5-phosphate phosphatase activity (2)
